Organism: Mus musculus
Source: Gene Ontology annotations (part 2 of 4)
Aspect: biological process
Evidence codes: EXP inferred from experiment; IBA biological aspect of ancestor; IC inferred by curator; IDA direct assay; IEA electronic annotation; IEP expression pattern; IGI genetic interaction; IMP mutant phenotype; IPI physical interaction; ISA sequence alignment; ISO sequence orthology; ISS sequence or structural similarity; NAS non-traceable author statement; TAS traceable author statement

Genes annotated directly, continued:
- Gata5: acts upstream of or within, ISO PMID:9566909 | involved in, IDA (has input Nos3; occurs in outflow tract; part of aortic valve morphogenesis; has input Nos3; occurs in endothelial cell) PMID:21633169; IBA; IEA; ISO
- Gata6: acts upstream of or within, IDA PMID:11914369; IDA (has input Gcg) PMID:15539431; IDA PMID:16199866; IGI with Srf (has input Sftpb) PMID:16510470; 16 more | involved in, IBA; ISO; IEA
- Gbx2: acts upstream of or within, IDA (has input Eef1a1) PMID:23144817
- Gcm1: acts upstream of or within, IMP (has input Fzd5) PMID:23610556 | involved in, IEA; ISO
- Gdf2: acts upstream of or within, IGI with Smad4 (has input Hey1) PMID:18986983; IDA (positively regulates transcription by RNA polymerase II) PMID:18997172 | involved in, IEA; ISO
- Gli1: acts upstream of or within, IDA PMID:16611981; IDA (has input Rab34) PMID:17442700; IDA (has input Ptch1) PMID:17442700; IDA (has input Nkx2-1) PMID:17442700; 3 more | involved in, IEA; ISO
- Gli2: acts upstream of or within, IDA PMID:16611981; IDA (has input Bmp2) PMID:16880529; IGI with Shh PMID:16880529; IDA (has input Nkx2-2) PMID:16950124 | involved in, IDA PMID:16880529; IEA; ISO
- Gli3: involved in, IMP PMID:19667090; IEA; ISO
- Glis1: involved in, IDA PMID:12042312; IEA
- Glis2: involved in, IDA PMID:21127075; IBA; IEA
- Glis3 (GLIS family zinc finger 3): acts upstream of or within, IDA PMID:14500813 | involved in, IDA PMID:14500813; IDA PMID:18263616; IDA (has input NCBI_Gene:24506) PMID:19264802; IEA
- Gmeb1: involved in, IDA PMID:10692587; IBA
- Gmnc: involved in, IDA PMID:31028178; IMP PMID:31028178
- Gpbp1: acts upstream of or within, IDA PMID:14612417
- Gper1 (G protein-coupled estrogen receptor 1): involved in, IDA PMID:23545157; IEA; ISO
- Gps2: involved in, IDA PMID:24953653; IDA PMID:29499132; IEA; ISO
- Grem1: involved in, IDA (has input UniProtKB:P38936) PMID:12135612; IDA (part of cardiac muscle cell myoblast differentiation) PMID:18545679
- Grhl2: involved in, IDA PMID:20978075; IEA; ISO
- Grhl3: acts upstream of or within, IMP (positively regulates transcription by RNA polymerase II) PMID:20643356 | involved in, IEA; ISO
- Grin1: acts upstream of or within, IDA (positively regulates transcription by RNA polymerase II; has input Pou6f1) PMID:7907365
- Gsk3a: involved in, IMP (positively regulates autosome genomic imprinting) PMID:21047779
- Gsk3b: acts upstream of or within, IMP (occurs in neuron; positively regulates transcription by RNA polymerase II; has input Tbx6; has input Dleu2) PMID:23015435; ISO | involved in, IMP (positively regulates autosome genomic imprinting) PMID:21047779
- Gsx1: acts upstream of or within, IMP (positively regulates transcription by RNA polymerase II; has input Ghrh) PMID:8631293; ISO | involved in, IDA (has input NCBI_Gene:29446) PMID:11731616; IMP (has input NCBI_Gene:29446) PMID:11731616; IBA
- Gtf2f1: acts upstream of or within, IDA PMID:9265625 | involved in, ISO; IEA
- Hamp: acts upstream of or within, IGI with Stat3 (positively regulates transcription by RNA polymerase II; has input Il7; has input Il7r) PMID:18800028; IGI with Slc40a1 (positively regulates transcription by RNA polymerase II; has input Il7; has input Il7r) PMID:18800028; IGI with Jak2 (positively regulates transcription by RNA polymerase II; has input Il7; has input Il7r) PMID:18800028
- Hand1: acts upstream of or within, IDA PMID:15509787; IDA PMID:16759287 | involved in, IGI with Tcf3 PMID:10611232; IDA PMID:15509787; IEA; ISO
- Hand2: acts upstream of or within, IGI with Tcf3 PMID:20144608 | involved in, IDA PMID:11812799; IMP (causally upstream of norepinephrine biosynthetic process) PMID:19008477; IEA; ISO
- Hcls1: involved in, IMP PMID:23001182; IEA; ISO
- Hdac4: involved in, IMP PMID:19109424; ISO
- Helt: acts upstream of or within, IMP (positively regulates transcription by RNA polymerase II) PMID:22920256
- Hemgn: acts upstream of or within, IMP PMID:35297980; ISS PMID:35297980
- Hes1: acts upstream of or within, IGI with Hes3 (has input Nr4a2) PMID:11500373; IGI with Hes3 (has input Pax2) PMID:11500373; IGI with Hes3 (has input Pax5) PMID:11500373; IGI with Hes3 (has input Wnt1) PMID:11500373; 7 more | involved in, IMP (occurs in pharyngeal arch; has input Crabp1) PMID:19609448; IMP PMID:20122914
- Hes3: acts upstream of or within, IGI with Hes1 (has input Nr4a2) PMID:11500373; IGI with Hes1 (has input Pax2) PMID:11500373; IGI with Hes1 (has input Pax5) PMID:11500373; IGI with Hes1 (has input Wnt1) PMID:11500373; 3 more
- Hes5: acts upstream of or within, IGI with Hes1 (has input Neurog2) PMID:19050759; IGI with Hes1 (has input Prdm16) PMID:19050759; IGI with Hes1 (has input Prdm8) PMID:19050759; IGI with Hes3 (has input Neurog2) PMID:19050759; 2 more
- Hes6: involved in, IDA PMID:10851137
- Hexb: involved in, IMP (has input Ccl3) PMID:15155903
- Hey1: involved in, IMP (has input Kdr; has input Hey2) PMID:15107403; IGI with Heyl PMID:17303760; IDA (has input Sox9; part of aortic valve morphogenesis) PMID:22110751
- Hey2: involved in, IMP (has input Kdr; has input UniProtKB:Q9WV93) PMID:15107403; IMP PMID:17303760
- Heyl: involved in, IGI with UniProtKB:Q9WV93 PMID:17303760; IDA PMID:21259317; IEA; ISO
- Hif1a: acts upstream of or within, IGI with Arnt (has input Epo) PMID:15766748; IGI with Rara (has input Epo) PMID:15766748; IGI with Rarb (has input Epo) PMID:15766748; IGI with Rarg (has input Epo) PMID:15766748; 7 more | involved in, IDA (has input RNAcentral:URS000075A31B_10090) PMID:24011070; ISO; IEA
- Hipk2: acts upstream of or within, IGI with Smad2 (has input MGI:MGI:3616404) PMID:17159989; IGI with Smad3 (has input MGI:MGI:3616404) PMID:17159989; IGI with Smad4 (has input MGI:MGI:3616404) PMID:17159989; IGI with Tgfb3 (has input MGI:MGI:3616404) PMID:17159989 | involved in, IMP PMID:16407227; IBA; IEA; ISO
- Hjv: acts upstream of or within, IGI with Bmp2 (has input Hamp) PMID:16604073; IDA (positively regulates transcription by RNA polymerase II) PMID:18997172; IMP (positively regulates transcription by RNA polymerase II) PMID:19751239 | involved in, IMP (has input Hamp; occurs in liver; occurs in liver; has input Tfrc) PMID:25860887; IEA; ISO
- Hltf: involved in, IDA PMID:23415230; IDA PMID:9427542
- Hmga1: involved in, IDA (has input Rbp4; occurs in nucleus) PMID:19389484
- Hmga2: acts upstream of or within, IDA (has input Gata6) PMID:24661562 | involved in, ISS; ISO
- Hmgb1: acts upstream of or within, IMP (positively regulates transcription by RNA polymerase II) PMID:10391216 | involved in, IEA; ISO
- Hmgb2: acts upstream of or within, IMP PMID:11262228 | involved in, IEA; ISO
- Hmgn3: acts upstream of or within, IMP (positively regulates transcription by RNA polymerase II; has input Slc2a2) PMID:19651901; IDA (has input Slc6a9) PMID:15082770
- Hnf1a: acts upstream of or within, IMP PMID:11287626; IDA (has input Prodh) PMID:15581617; IMP PMID:17272516 | involved in, ISO; IEA
- Hnf1b: acts upstream of or within, IDA (has input Mafb) PMID:16274963; IDA (has input Ptf1a) PMID:18635606; IDA (has input Foxa1) PMID:18635606; IDA (has input Foxa2) PMID:18635606; 4 more | involved in, ISO; IEA
- Hnf4a: acts upstream of or within, IDA (positively regulates transcription by RNA polymerase II; has input Apob) PMID:10859308; IDA PMID:15581617; IDA PMID:16527247; IMP (has input Nr1i3) PMID:16537911; 9 more | involved in, IMP PMID:11158324; IDA PMID:15761495; IBA; ISO
- Hnrnpd: involved in, IMP (has input Tert; causally upstream of positive regulation of telomere maintenance via telomerase) PMID:22633954
- Hnrnpk (heterogeneous nuclear ribonucleoprotein K): acts upstream of or within, IGI with Tunar, Nucleolin, Ptbp1 PMID:24530304
- Hnrnpu: involved in, IMP PMID:21235343; IDA PMID:22162999; IBA; IEA; 1 more
- Hoxa1: acts upstream of or within, IDA PMID:18787068 | involved in, ISO
- Hoxa13 (homeobox A13): acts upstream of or within, IDA (positively regulates transcription by RNA polymerase II; has input Epha7) PMID:16314414; IMP PMID:18483557 | involved in, IDA (has input Epha7) PMID:21829694
- Hoxa2: acts upstream of or within, IDA PMID:18787068
- Hoxa5: acts upstream of or within, IDA PMID:8635464 | involved in, IEA; ISO
- Hoxa7: acts upstream of or within, IDA PMID:7911971; IDA PMID:8264592 | involved in, IEA; ISO
- Hoxa9: involved in, IDA (has input Pim1) PMID:17327400; IMP (has input NCBI_Gene:5292) PMID:17327400
- Hoxb1: acts upstream of or within, IDA PMID:18787068 | involved in, IEA; ISO
- Hoxb5: involved in, IDA (has input Kdr) PMID:12897140
- Hoxb9: acts upstream of or within, IDA PMID:18787068
- Hoxc13: acts upstream of or within, IDA PMID:21191399
- Hoxd10: acts upstream of or within, IDA (has input Shh) PMID:16672333; IDA PMID:1756725 | involved in, IDA (has input Ren1) PMID:11432851
- Hoxd13: acts upstream of or within, IDA (positively regulates transcription by RNA polymerase II; has input Epha7) PMID:16314414; IDA (has input Shh) PMID:16672333; IDA (has input Epha4) PMID:19168674 | involved in, IEA; ISO
- Hoxd9: acts upstream of or within, IDA PMID:1756725
- Hsf1: acts upstream of or within, ISO | involved in, ISS; ISO
- Hsf3 (heat shock transcription factor 3): involved in, IDA PMID:19864465
- Hsf4: acts upstream of or within, IMP (positively regulates transcription by RNA polymerase II) PMID:18755693
- Hsph1: acts upstream of or within, IDA PMID:19028714; IDA (positively regulates transcription by RNA polymerase II) PMID:19754877; IGI with UniProtKB:P40763 PMID:19754877
- Hyal2: involved in, IDA PMID:19366691
- Id4: acts upstream of or within, IGI with Hes1 PMID:20628571; IGI with Hey2 PMID:20628571; IGI with Runx2 PMID:20628571
- Ifng: acts upstream of or within, IDA PMID:18025219; IGI with Tnf PMID:18025219 | involved in, IGI with UniProtKB:P05067, UniProtKB:P49768 (occurs in microglial cell; has input Nos2) PMID:26227742; IDA (occurs in bone marrow macrophage; has input Nos2; occurs in microglial cell; has input Nos2) PMID:29061364
- Ift74: acts upstream of or within, IMP PMID:16705683; IDA PMID:20545763
- Igbp1 (immunoglobulin (CD79A) binding protein 1): involved in, IMP PMID:15499020
- Igf1: acts upstream of or within, IDA (has input Myog) PMID:15322112; IGI with Lif PMID:16691571; IMP PMID:16691571; IDA PMID:17644814 | involved in, IEA; ISO
- Igf2: acts upstream of or within, IGI with Akt1 PMID:18762576
- Ihh: acts upstream of, IMP (part of smoothened signaling pathway) PMID:11517919 | acts upstream of or within, IGI with Shh PMID:17881493
- Ikzf1: acts upstream of or within, IDA (has input Pomc) PMID:15841184; IDA PMID:16467156
- Ikzf2 (IKAROS family zinc finger 2): acts upstream of or within, IDA PMID:9560339
- Ikzf3: involved in, IDA PMID:9155026
- Ikzf4: acts upstream of or within, IMP PMID:22638570
- Il10: involved in, IDA PMID:15187136; IEA; ISO
- Il17a: acts upstream of or within, IGI with Il22 PMID:16982811; ISO PMID:16982811 | involved in, ISO
- Il17f: acts upstream of or within, IDA PMID:16982811; IGI with Il22 PMID:16982811
- Il1a: acts upstream of or within, IGI with Il17a (has input Il17a) PMID:19666510; IGI with Il21 (has input Il17a) PMID:19666510; IGI with Il23a (has input Il17a) PMID:19666510; IGI with Il1b (has input Il17a) PMID:19666510
- Il1b: acts upstream of or within, IGI with Il21 (has input Il17a) PMID:19666510; IGI with Il23a (has input Il17a) PMID:19666510; IGI with Il1a (has input Il17a) PMID:19666510; IGI with Il6 (has input Il17a) PMID:19666510; 1 more | involved in, ISO
- Il2 (interleukin 2): acts upstream of or within, IDA (positively regulates transcription by RNA polymerase II) PMID:10485657
- Il22: acts upstream of or within, IDA PMID:16982811; IGI with Il17f PMID:16982811; IGI with UniProtKB:Q16552 PMID:16982811
- Il23a: acts upstream of or within, IGI with Il1a PMID:19666510; IGI with Il1b PMID:19666510
- Il25: acts upstream of or within, IDA (has input Nfil3) PMID:21460847
- Il33: involved in, IDA PMID:19841166
- Il4: acts upstream of or within, IDA (positively regulates transcription by RNA polymerase II) PMID:1588041; IDA (positively regulates transcription by RNA polymerase II; has input Gcsam) PMID:16493007; IDA (has input Gata3) PMID:18997793; IDA (positively regulates transcription by RNA polymerase II) PMID:8200916; 1 more | involved in, IDA PMID:15187136; IDA PMID:7749983; ISO
- Il4i1: acts upstream of, ISS; ISO
- Il5: involved in, IDA PMID:7749983
- Il6: acts upstream of or within, IGI with Il1a (has input Il17a) PMID:19666510; IGI with Il1b (has input Il17a) PMID:19666510; ISO | involved in, IDA (has input Hamp; part of interleukin-6-mediated signaling pathway) PMID:16330325; ISO
- Inhba: acts upstream of or within, IDA (positively regulates transcription by RNA polymerase II) PMID:10391928 | involved in, ISO; IEA
- Iqce: involved in, IMP PMID:24582806
- Irf1: acts upstream of or within, IDA (positively regulates transcription by RNA polymerase II; has input C1ra) PMID:17159910 | involved in, IDA PMID:2208287; IMP PMID:30635240; ISS; ISO; 1 more
- Irf4 (interferon regulatory factor 4): acts upstream of or within, IMP PMID:16428437 | involved in, IEA; ISO
- Irf5: involved in, IDA PMID:15665823; IDA PMID:25326420; IEA; ISO
- Irf8: involved in, IGI with Spi1 (has input Bcl6; happens during germinal center formation) PMID:31000603; IEA; ISO
- Irx3: involved in, IDA (occurs in cardiac Purkinje fiber; has input Gja5; part of positive regulation of gap junction assembly) PMID:21825130
- Isl1: acts upstream of or within, IGI with Pou4f2 (has input Pou4f1) PMID:18434421; IDA PMID:19620969; IDA (occurs in cardiac muscle cell; positively regulates transcription by RNA polymerase II) PMID:22343712 | involved in, IMP PMID:14664703; IMP PMID:18849985; IMP PMID:24643061; IEA; 2 more
- Isl2: involved in, IEA; IBA
- Itga8: involved in, IDA (part of smooth muscle cell differentiation) PMID:21335239
- Jag1 (jagged 1): involved in, IMP PMID:19509466; IEA; ISO
- Jak2: acts upstream of or within, IGI with Hamp (positively regulates transcription by RNA polymerase II; has input Il7; has input Il7r) PMID:20530874 | involved in, IMP (has input Nos2) PMID:10600756; IMP (has input Nos2; part of defense response to symbiont; causally upstream of positive regulation of tumor necrosis factor production; part of defense response to symbiont) PMID:12426001; IGI with Ifng (occurs in microglial cell; has input Nos2) PMID:26227742; ISO; 1 more
- Jak3: acts upstream of or within, IMP (positively regulates transcription by RNA polymerase II) PMID:10485657
- Jun: acts upstream of or within, IDA (has input Hoxb3) PMID:12798298; IDA PMID:17182846; IGI with Jund PMID:19303854 | involved in, IGI with Gstp1 PMID:12646564; IDA (part of cellular response to anisomycin) PMID:19584270; ISS; IBA; 2 more
- Junb: involved in, IMP PMID:11818961; IBA; IEA; ISO
- Jund: acts upstream of or within, IGI with Jun PMID:19303854 | involved in, IDA PMID:10523647; IGI with Ddit3 (has input Jund) PMID:10523647; IDA PMID:2504580; IBA; 2 more
- Kat2a: involved in, IMP PMID:25024434; IMP PMID:28424240; ISS; IBA; 1 more
- Kat2b: acts upstream of or within, IGI with Myocd PMID:15601857 | involved in, IDA (occurs in hepatocyte) PMID:21084751; IBA; ISO; IEA
- Kat5: acts upstream of or within, IGI with Apbb1 (has input Mme) PMID:15944124; IGI with App (has input Mme) PMID:15944124; ISO | involved in, ISS; ISO; IEA
- Kat7: involved in, IMP PMID:21149574
- Kdm1a: acts upstream of or within, IMP PMID:17392792; IMP (positively regulates transcription by RNA polymerase II) PMID:17392792 | involved in, IMP (part of positive regulation of neural precursor cell proliferation) PMID:20123967; ISO; IEA
- Kdm3a: acts upstream of or within, IDA PMID:17991879
- Kdm6b: acts upstream of or within, IDA PMID:17928865; IMP PMID:17928865 | involved in, IMP (has input T; has input Mixl1) PMID:23856522
- Klf1: involved in, IMP (has input Cdkn2c) PMID:17442339; IDA PMID:19251649
- Klf12: acts upstream of or within, IDA (has input Slc14a2) PMID:16615998
- Klf13: acts upstream of or within, IDA PMID:10642511
- Klf14: acts upstream of or within, IGI with Ep300 (has input Sphk1) PMID:24759103; ISO | involved in, IEA; ISO
- Klf2: acts upstream of or within, IMP (has input Hbb-bh1) PMID:15947087; IMP (has input Hbb-y) PMID:15947087; IDA PMID:22001906 | involved in, IEA; ISO
- Klf4: acts upstream of or within, IDA (has input Aqp5) PMID:17060454; IDA (has input Krt12) PMID:17060454; IDA (has input Alox12b) PMID:17130451; IDA (has input Klf3) PMID:17130451; 12 more | involved in, IMP PMID:18396140; IMP (has input Tert; occurs in embryonic stem cell) PMID:22723415; IDA PMID:26691508; ISS; 2 more
- Klf5: acts upstream of or within, IDA PMID:27743478; IGI with Myod1 PMID:27743478; IGI with Myod1, Mef2a PMID:27743478; IGI with Mef2a PMID:27743478 | involved in, IEA; ISO
- Klf9: involved in, IDA PMID:9858544
- Kmt2a: acts upstream of or within, IGI with Men1 (has input Cdkn1b) PMID:15640349; IGI with Men1 (has input Cdkn2c) PMID:15640349 | involved in, IMP PMID:12453418; IEA; ISO
- Kpna6: acts upstream of or within, IMP (positively regulates transcription by RNA polymerase II) PMID:21479251
- Ldb1: acts upstream of or within, IGI with Lmo4 PMID:17991461; IGI with Gata2 PMID:18184866; IGI with Tal1 PMID:18184866; IGI with Tcf3 PMID:18184866; 4 more | involved in, IMP PMID:18539116; IMP PMID:20570862; IBA; IEA; 1 more
- Ldb2: acts upstream of or within, IGI with Lhx3 PMID:10431247; IGI with Pitx1 PMID:10431247; IGI with Rlim PMID:10431247; IGI with Lhx3 PMID:9192866; 1 more | involved in, IBA
- Lef1: acts upstream of or within, IDA PMID:12475749; IGI with Maz (has input Rac1) PMID:15094381; IGI with Myb (has input Rac1) PMID:15094381; IGI with Pax5 (has input Rac1) PMID:15094381; 2 more | involved in, IDA (has input Rag2) PMID:12244173; IDA PMID:16936075; IGI with Ctnnb1 (has input Cacna1g; occurs in dorsal thalamus) PMID:20371816; ISO
- Lhx2: acts upstream of or within, IGI with Rlim PMID:10431247; IGI with Pax6 (has input Six6) PMID:19146846; IDA (occurs in somatic stem cell; occurs in hair follicle; has input MGI:MGI:101972; has input Nrcam; has input Macf1) PMID:24012369 | involved in, IMP PMID:26371318; IDA (has input Cga) PMID:7513049
- Lhx3: acts upstream of or within, IGI with Pitx1 PMID:10431247; IGI with Rlim PMID:10431247; IGI with Ldb2 PMID:10431247; IGI with Pou1f1 PMID:10431247; 4 more | involved in, IGI with Isl1 PMID:18539116; IMP (has input Vsx2) PMID:18539116; IEA; ISO
- Lif: acts upstream of or within, IGI with Igf1 PMID:16691571; IDA PMID:21385842; IGI with Yap1 PMID:21385842; IGI with Tead2 PMID:21385842; 2 more | involved in, ISO
- Lmo1 (LIM domain only 1): acts upstream of or within, IGI with Gata3 PMID:9819382; IGI with Tal1 PMID:9819382 | involved in, IBA; ISO
- Lmo2: acts upstream of or within, IGI with Ldb1 PMID:18184866; IGI with Gata2 PMID:18184866; IGI with Tal1 PMID:18184866; IGI with Tcf3 PMID:18184866; 1 more | involved in, IBA; ISO
- Lmo3: acts upstream of or within, IMP PMID:29609111 | involved in, IBA
- Lmo4: acts upstream of or within, IGI with Ldb1 PMID:17991461; IGI with Ssbp3 PMID:19323994 | involved in, IBA; IEA
- Lmx1a: involved in, IDA (has input Wnt1; part of midbrain dopaminergic neuron differentiation; has input Lmx1b; has input Pitx3; part of midbrain dopaminergic neuron differentiation) PMID:19951692
- Lmx1b: acts upstream of or within, IMP (has input En1) PMID:17166916; IMP (has input Pax2) PMID:17166916; IMP (has input Fgf8) PMID:17166916 | involved in, IDA (has input Wnt1; has input Pitx3; has input Nr4a2; has input Lmx1a) PMID:19951692; IMP (has input Ppargc1a; occurs in midbrain; causally upstream of autophagosome-lysosome fusion; has input Slc6a3; occurs in midbrain) PMID:25915474
- Lpin1: acts upstream of or within, IGI with Ppara PMID:20385772 | involved in, IDA PMID:16950137; IBA
- Lpin2: involved in, IDA PMID:19717560; IBA
- Lrp5: involved in, IDA PMID:15035989; IEA; ISO
- Lrp6: involved in, IDA PMID:15035989; IEA; ISO
- Lum: acts upstream of or within, IDA (has input Kera) PMID:15849191
- Maf: acts upstream of or within, IMP (has input Cryba4) PMID:10603348; IMP (has input Crybb3) PMID:10603348; IMP (has input Cryba2) PMID:10603348; IMP (has input Crybb1) PMID:10603348; 5 more | involved in, ISO
- Mafa: acts upstream of or within, IDA PMID:12917329; IDA (has input Sytl4) PMID:16890542 | involved in, IDA PMID:12368292; IEA; ISO
- Mafb: acts upstream of or within, IDA (has input Hoxb3) PMID:12798298 | involved in, IMP PMID:12701106; ISO; IEA
- Mafg: involved in, IDA (has input Nqo1) PMID:15574414
- Maml1: acts upstream of or within, IDA PMID:15019995; ISO PMID:12370315 | involved in, IDA PMID:15019995; IEA; ISO
- Maml2: acts upstream of or within, ISA PMID:12370315 | involved in, IEA; ISO
- Maml3: acts upstream of or within, ISO PMID:12370315 | involved in, IEA; ISO
- Mamstr: acts upstream of or within, IGI with Mef2c PMID:16818234
- Mapk14: acts upstream of or within, IMP (positively regulates transcription by RNA polymerase II) PMID:10943842 | involved in, ISO
- Max: involved in, IDA PMID:10601024; IBA
- Maz: acts upstream of or within, IGI with Lef1 (has input Rag2) PMID:15094381; IGI with Myb (has input Rag2) PMID:15094381; IGI with Pax5 (has input Rag2) PMID:15094381; IDA PMID:18710939; 1 more
- Mc1r: involved in, IDA PMID:18292087
- Mcf2l: acts upstream of or within, IGI with Ccpg1 PMID:17000758
- Mecom: acts upstream of or within, IDA (has input Gata2) PMID:15889140 | involved in, IDA (has input Gata2) PMID:15889140; IMP (has input Angpt1; has input Angpt2; has input Gata1; has input Gata2; has input Tek) PMID:15889140
- Mecp2: acts upstream of or within, IMP (has input Uqcrc1) PMID:16782889; IMP (occurs in brain) PMID:17050729; IMP (occurs in brain; has input Bdnf) PMID:17050729
- Med1: acts upstream of or within, IDA PMID:11724781; IDA PMID:15340084; IMP PMID:17827210; ISO | involved in, ISO; IEA
- Med10: acts upstream of or within, IDA PMID:15340084
- Med25: acts upstream of or within, IGI with Wwp2 (occurs in hypertrophic chondrocyte; positively regulates transcription by RNA polymerase II) PMID:21427722; IGI with Sox9 (occurs in hypertrophic chondrocyte; positively regulates transcription by RNA polymerase II) PMID:21427722 | involved in, IBA; ISO
- Mef2a: acts upstream of or within, IGI with Myog PMID:20399744; IGI with Ascl1 PMID:8900141; IGI with Tcf3 PMID:8900141 | involved in, IDA (has input Cmya5) PMID:16407236; IEA; IBA; ISO
- Mef2b: acts upstream of or within, IDA PMID:9443808 | involved in, IMP (has input Ckm) PMID:8668199; IEA; IBA
- Mef2c: acts upstream of or within, IGI with Myod1 PMID:15743821; IGI with UniProtKB:P20695 PMID:15743821; IGI with UniProtKB:P56524 PMID:15743821; IDA PMID:16818234; 11 more | involved in, IMP PMID:15890826; IMP PMID:20181743; IDA (has input Jun) PMID:7760790; IDA (has input Ckm) PMID:8668199; 3 more
- Mef2d: acts upstream of or within, IDA PMID:17158926; IGI with Mef2c (has input Mir133a-1) PMID:18093911; IGI with Mef2c (has input Mir1a-2) PMID:18093911; IGI with Myog PMID:20399744; 2 more | involved in, IDA (has input Jun) PMID:7760790; IEA; IBA; ISO
- Meis1: involved in, IDA (has input NCBI_Gene:6658) PMID:19799567; IBA
- Men1: acts upstream of or within, IGI with Smad3 PMID:15150273; IGI with Runx2 PMID:15150273; IGI with Kmt2a (has input Cdkn1b) PMID:15640349; IGI with Kmt2a (has input Cdkn2c) PMID:15640349; 4 more | involved in, ISO; IEA
- Meox1: acts upstream of or within, IDA (has input Nkx2-5) PMID:15024065; IGI with Pax1 (has input Nkx2-5) PMID:15024065; IGI with Pax9 (has input Nkx2-5) PMID:15024065 | involved in, IDA (has input Nkx3-2) PMID:15024065; IEA
- Mesp1: involved in, IMP PMID:18297060; IMP (has input Dkk1) PMID:18297060; IEA; ISO
- Mesp2 (mesoderm posterior 2): acts upstream of or within, IDA (has input Lfng) PMID:15902259; IMP (has input Ripply2) PMID:20346937; IMP (has input Ripply1) PMID:20346937 | involved in, IDA (has input Lfng) PMID:15902259
- Mga: involved in, IDA PMID:10601024
- Mir103-1 (microRNA 103-1): acts upstream of or within, IDA PMID:19188425
- Mir103-2 (microRNA 103-2): acts upstream of or within, IDA PMID:19188425
- Mir143 (microRNA 143): acts upstream of or within, IDA PMID:19188425
- Mir466d: acts upstream of or within, IDA (has input Ccnb1) PMID:22053081
- Mir466l: acts upstream of or within, IDA PMID:20410487
- Mir744: acts upstream of or within, IDA (has input Ccnb1) PMID:22053081
- Mitf: acts upstream of or within, IGI with Sox10 (has input Dct) PMID:15729346; IDA PMID:17442941; ISS PMID:12086670 | involved in, IDA PMID:15304486; IDA (has input Cdkn1a) PMID:15716956; IGI with Zeb2 (has input Tyr; has input Pmel) PMID:24769727; IEA; 1 more
- Mixl1: involved in, IDA PMID:19038793; IDA (has input Gsc) PMID:19038793; IDA PMID:19711456; IDA PMID:22164283; 1 more
- Mkx: involved in, IMP (has input Sox6) PMID:22923612
- Mllt6: acts upstream of or within, IMP (has input Scnn1a; has input Scnn1g; has input Scnn1b) PMID:21546577
- Mlx: involved in, IDA PMID:14742444; IBA; IEA; ISO
- Mlxipl: involved in, IDA PMID:14742444; IMP PMID:15118080; IMP (positively regulates lipid biosynthetic process) PMID:15496471; IDA (positively regulates transcription by RNA polymerase II) PMID:18606808; 2 more
- Mospd1: involved in, IMP PMID:21792907
- Mrtfa: acts upstream of or within, IDA PMID:17991879; IDA PMID:18945672 | involved in, IDA PMID:12732141; IDA PMID:17588931; IDA (occurs in microvascular endothelial cell; has input Acta2) PMID:21984612; IDA PMID:24732378; 4 more
- Mrtfb: acts upstream of or within, IDA PMID:17991879; IDA PMID:18945672 | involved in, IDA PMID:12397177; IBA; IEA; ISO
- Msx1: acts upstream of or within, IGI with Bmp4 (has input Ptch1) PMID:10340755; IGI with Shh (has input Ptch1) PMID:10340755; IGI with Fgf1 (has input Sdc1) PMID:8898217; IGI with Fgf2 (has input Sdc1) PMID:8898217; 5 more
- Mta2: acts upstream of or within, IDA PMID:11749719
- Mtf1: acts upstream of or within, IDA (has input Slc30a1) PMID:10931824; IDA (has input Gclc) PMID:9582278; ISO PMID:23716681 | involved in, IBA; IEA; ISO
- Myb: acts upstream of or within, IGI with Maz (has input Rag2) PMID:15094381; IGI with Lef1 (has input Rag2) PMID:15094381; IGI with Pax5 (has input Rag2) PMID:15094381 | involved in, EXP PMID:11792321; IDA (has input Rag2) PMID:12244173; IBA; IEA; 1 more
- Mybbp1a: involved in, NAS PMID:26044184
- Mybl1: involved in, IMP PMID:21750041; IDA PMID:23523368; IDA PMID:29848638; IBA; 1 more
- Myc (Myc proto-oncogene, bHLH transcription factor): acts upstream of or within, IMP (positively regulates transcription by RNA polymerase II; has input Plau) PMID:17382917; IDA (has input Dnph1) PMID:23277542; IDA (has input Cdk4) PMID:23277542; IDA (has input Egr1) PMID:23277542; 2 more | involved in, IDA (has input Tert; part of positive regulation of telomere maintenance) PMID:9637678; ISO
- Mycn: involved in, IMP (has input Dnmt3a; positively regulates autosome genomic imprinting) PMID:21047779; IEA; ISO
- Myd88 (myeloid differentiation primary response gene 88): involved in, IMP PMID:30224457
- Mydgf: involved in, IDA PMID:25581518
- Myf5: acts upstream of or within, IDA PMID:17855775; IMP PMID:22638570
- Myo1c: involved in, NAS PMID:26044184
- Myocd: acts upstream of or within, IDA PMID:12640126; IGI with Kat2b PMID:15601857; IDA PMID:15798203; IDA PMID:17030628; 8 more | involved in, IDA (has input RNAcentral:URS000075F918_10090) PMID:19578358; IBA; ISO; IEA
- Myod1: acts upstream of or within, IDA (has input Barx2) PMID:12486129; IGI with Cdon (has input Ckm) PMID:15572127; IGI with Mef2c PMID:15743821; IGI with UniProtKB:P20695 PMID:15743821; 11 more | involved in, IDA PMID:10652346; IDA PMID:15706034; IDA PMID:16901893; IDA PMID:26658965; 3 more
- Myog: acts upstream of or within, IDA (has input Cav3) PMID:10835421; IDA (has input Barx2) PMID:12486129; IGI with Mef2c PMID:20399744; IGI with Mef2a PMID:20399744; 3 more | involved in, IDA PMID:15706034; IDA (has input Celf1) PMID:17531403; IDA PMID:19783823; IDA PMID:21465538; 5 more
- Myt1: involved in, IDA PMID:17442045
- Nanog: acts upstream of or within, ISO PMID:21245162 | involved in, IMP PMID:20937355
- Ncoa1: acts upstream of or within, IDA PMID:10934189; IGI with Nr4a1 PMID:15155786 | involved in, NAS PMID:12909012; IBA; ISO; IEA; 1 more
- Ncoa2: acts upstream of or within, IGI with Ahr PMID:15383530 | involved in, IBA; ISO; IEA; ISS
- Ncoa3: involved in, IBA; ISO; IEA
- Ndn: acts upstream of or within, IDA (occurs in kidney collecting duct cell; has input Myc) PMID:24349431
- Ndp: involved in, IDA PMID:15035989; IEA; ISO
- Neurod1: acts upstream of or within, IDA PMID:15121856; IGI with Nr4a1 PMID:15701640; IGI with Rb1 PMID:15701640; IMP (positively regulates transcription by RNA polymerase II; has input Nnat) PMID:15793245 | involved in, IDA PMID:11981044; IDA PMID:18007592; IDA PMID:9512516; IBA; 2 more
- Neurod2: involved in, IDA (has input Itpr3) PMID:10098882; IBA
- Neurod6: involved in, IDA (has input Gap43) PMID:12562512; IBA
- Neurog1: acts upstream of or within, IDA (has input Tubb3) PMID:23434913; IDA (has input Scrt2) PMID:23434913; IDA (has input Scrt1) PMID:23434913 | involved in, IDA PMID:18007592; IBA
- Neurog2: acts upstream of or within, IDA (has input Mnx1) PMID:15655114; IMP (has input Ascl1) PMID:16410412; IGI with Cdon PMID:16648472; IGI with Tcf3 PMID:16648472; 3 more | involved in, IBA
- Neurog3: acts upstream of or within, IDA (has input Insm1) PMID:16511571 | involved in, IBA; IEA; ISO

GO term: positive regulation of transcription by RNA polymerase II
Any process that activates or increases the frequency, rate or extent of transcription from an RNA polymerase II promoter.
Identifier: GO:0045944
Synonyms: activation of transcription from RNA polymerase II promoter; positive regulation of transcription from Pol II promoter; positive regulation of transcription from RNA polymerase II promoter; stimulation of transcription from RNA polymerase II promoter; up regulation of transcription from RNA polymerase II promoter; up-regulation of transcription from RNA polymerase II promoter
Parent terms: is a regulation of transcription by RNA polymerase II; is a positive regulation of DNA-templated transcription
Regulates: positively regulates transcription by RNA polymerase II
Child terms with annotated genes: carbon catabolite activation of transcription from RNA polymerase II promoter (1); positive regulation of transcription of Notch receptor target (6); positive regulation of transcription elongation by RNA polymerase II (58); positive regulation of transcription initiation by RNA polymerase II (69); positive regulation of snRNA transcription by RNA polymerase II (3)
